Organism: Rattus norvegicus
Source: Gene Ontology annotations
Aspect: cellular component
Evidence codes: IBA biological aspect of ancestor; IDA direct assay; IEA electronic annotation; ISO sequence orthology; ISS sequence or structural similarity

Genes annotated directly (13):
- Katna1 (katanin catalytic subunit A1): is active in, IBA | located in, ISS; IEA; ISO
- Katnal2 (katanin catalytic subunit A1 like 2): is active in, IBA | located in, IEA; ISO
- Tubg2 (tubulin, gamma 2): is active in, IBA
- Spice1: is active in, IBA | located in, ISS; IEA; ISO
- Jtb (jumping translocation breakpoint): colocalizes with, ISS; IBA; IEA | located in, IEA; ISO
- Tpx2 (TPX2, microtubule nucleation factor): is active in, IEA; ISO | located in, IEA; ISO
- Emd (emerin): is active in, IBA
- Sac3d1 (SAC3 domain containing 1): is active in, IBA | located in, ISO
- Mzt1: is active in, IBA | located in, IEA; ISO
- Katnal1 (katanin catalytic subunit A1 like 1): is active in, IBA | located in, ISS; IEA; ISO
- Kif2c (kinesin family member 2C): is active in, IBA
- Cltc (clathrin heavy chain): is active in, IBA | located in, IDA PMID:15858577; IEA; ISO
- Prc1 (protein regulator of cytokinesis 1): is active in, IBA | located in, IEA; ISO

Genes annotated directly: located in, IEA (106):
- Ect2 (epithelial cell transforming 2)
- Haus8 (HAUS augmin-like complex, subunit 8)
- Bmyc (brain expressed myelocytomatosis oncogene)
- Prpf19 (pre-mRNA processing factor 19)
- Rmdn1 (regulator of microtubule dynamics 1)
- Nme7 (NME/NM23 family member 7)
- Cenpv (centromere protein V)
- Tppp (tubulin polymerization promoting protein)
- Kif18a (kinesin family member 18A)
- Kif15 (kinesin family member 15)
- Rps3l1 (ribosomal protein S3 like 1)
- Flcn (folliculin)
- Shcbp1
- Lemd2 (LEM domain nuclear envelope protein 2)
- Mak (male germ cell-associated kinase)
- Rif1 (replication timing regulatory factor 1)
- Rcc2 (regulator of chromosome condensation 2)
- Rmdn2 (regulator of microtubule dynamics 2)
- Sbds (Sbds, ribosome maturation factor)
- Arl8b (ARF like GTPase 8B)
- Arl8a (ARF like GTPase 8A)
- Nusap1
- Pkhd1 (PKHD1 ciliary IPT domain containing fibrocystin/polyductin)
- Cdk1 (cyclin-dependent kinase 1)
- Mapk1 (mitogen activated protein kinase 1)
- Tbck (TBC1 domain containing kinase)
- Arl3 (ARF like GTPase 3)
- Shcbp1l
- Cdc42 (cell division cycle 42)
- Lats2 (large tumor suppressor kinase 2)
- Hnrnpu (heterogeneous nuclear ribonucleoprotein U)
- Cep162 (centrosomal protein 162)
- Septin7-ps5 (septin 7, pseudogene 5)
- Mapk15 (mitogen-activated protein kinase 15)
- Haus3 (HAUS augmin-like complex, subunit 3)
- Cep170 (centrosomal protein 170)
- Cul3 (cullin 3)
- Diaph1 (diaphanous-related formin 1)
- Nr3c1 (nuclear receptor subfamily 3, group C, member 1)
- Parp4 (poly (ADP-ribose) polymerase family, member 4)
- Tpr (translocated promoter region, nuclear basket protein)
- Firrm (FIGNL1 interacting regulator of recombination and mitosis)
- Vps4a (vacuolar protein sorting 4 homolog A)
- Sncg (synuclein, gamma)
- Ska2l1
- Nudc (nuclear distribution C, dynein complex regulator)
- Ndel1 (nudE neurodevelopment protein 1-like 1)
- Rps3 (ribosomal protein S3)
- Poln (DNA polymerase nu)
- Kbtbd8 (kelch repeat and BTB domain containing 8)
- Aurkb (aurora kinase B)
- Ska1
- Nedd9 (neural precursor cell expressed, developmentally down-regulated 9)
- Hspb1 (heat shock protein family B (small) member 1)
- Acot13 (acyl-CoA thioesterase 13)
- Calm3 (calmodulin 3)
- Kifc1 (kinesin family member C1)
- Luzp1 (leucine zipper protein 1)
- LOC134483113 (septin-7-like)
- Calm2 (calmodulin 2)
- Kif18b (kinesin family member 18B)
- Lats1 (large tumor suppressor kinase 1)
- Zw10 (zw10 kinetochore protein)
- Arl2bp (ARF like GTPase 2 binding protein)
- Ccdc117 (coiled-coil domain containing 117)
- Specc1l (sperm antigen with calponin homology and coiled-coil domains 1-like)
- Klhl21 (kelch-like family member 21)
- Capn6 (calpain 6)
- Aurkc (aurora kinase C)
- Eml4 (EMAP like 4)
- Mad1l1 (mitotic arrest deficient 1 like 1)
- Ptp4a1 (protein tyrosine phosphatase 4A1)
- Nup85 (nucleoporin 85)
- Atat1 (alpha tubulin acetyltransferase 1)
- Kif14 (kinesin family member 14)
- Pafah1b1 (platelet-activating factor acetylhydrolase 1b, regulatory subunit 1)
- LOC102550225 (septin-7-like)
- Calm1 (calmodulin 1)
- Arhgef2 (Rho/Rac guanine nucleotide exchange factor 2)
- Unc119 (unc-119 lipid binding chaperone)
- Ska3
- Eml2 (EMAP like 2)
- LOC134483166 (septin-7-like)
- Clasp1 (cytoplasmic linker associated protein 1)
- Cep295 (centrosomal protein 295)
- Haus1 (HAUS augmin-like complex, subunit 1)
- Dido1 (death inducer-obliterator 1)
- Klhl42 (kelch-like family, member 42)
- Dynlt1 (dynein light chain Tctex-type 1)
- Clasp2 (cytoplasmic linker associated protein 2)
- Septin2 (septin 2)
- Agbl5 (AGBL carboxypeptidase 5)
- Ccdc69 (coiled-coil domain containing 69)
- Hspa2 (heat shock protein family A (Hsp70) member 2)
- Clta (clathrin, light chain A)
- Rmdn3 (regulator of microtubule dynamics 3)
- Ino80 (INO80 complex ATPase subunit)
- Cdca8 (cell division cycle associated 8)
- Wnk1 (WNK lysine deficient protein kinase 1)
- Crmp1 (collapsin response mediator protein 1)
- Birc5 (baculoviral IAP repeat-containing 5)
- Ska2
- Septin7 (septin 7)
- Limk2 (LIM domain kinase 2)
- Kif20b (kinesin family member 20B)
- Klhl22 (kelch-like family member 22)

Genes annotated directly: located in, ISS; IEA; ISO (15):
- Anapc5 (anaphase-promoting complex subunit 5)
- Bcl2l10 (Bcl2-like 10)
- Cdc27 (cell division cycle 27)
- Csnk1a1 (casein kinase 1, alpha 1)
- Cyld (CYLD lysine 63 deubiquitinase)
- Dapk3 (death-associated protein kinase 3)
- Dctn1 (dynactin subunit 1)
- Dcun1d5 (defective in cullin neddylation 1 domain containing 5)
- Hmmr (hyaluronan-mediated motility receptor)
- Mad2l2 (mitotic arrest deficient 2 like 2)
- Map7d1 (MAP7 domain containing 1)
- Plk1 (polo-like kinase 1)
- Rgs14 (regulator of G-protein signaling 14)
- Septin12 (septin 12)
- Sirt2 (sirtuin 2)

Genes annotated directly: located in, IEA; ISO (35):
Afg2a, Afg2b, Anapc7, Bub1b, Ccar2, Cdc6, Cenpf, Champ1, Ciao2b, Csnk1d, Ctdp1, E4f1, Eml3, Ercc2, Fmn2, Haspin, Hepacam2, Incenp, Katnb1, Kif20a, Kif22, Kif23, Maea, Map1s, Map2k5,
Mapre1, Mms19, Mxd3, Nde1, Psrc1, Rab24, Racgap1, Rb1, Sack1d, Terf1

Genes annotated directly: located in, ISO (22):
Ankrd53, Pinx1, Spin1, Myh9, Myc, Pin4, Ccdc66, Anxa11, Myh10, Kif16b, Rps6ka2, Cspp1, Akt1, Cbx1, Pard3, Kif11, Atm, Ccsap, Fbxo5, Kpna7, Rps6ka1, Cbx3

Genes annotated directly: is active in, IBA | located in, IEA (5):
- Kif2a (kinesin family member 2A)
- Kif2b (kinesin family member 2B)
- Mzt2
- Spast (spastin)
- Tubg1 (tubulin, gamma 1)

Further genes annotated to more specific terms (210):
Aaas AABR07013776.1 Abraxas2 Alpk1 App Arhgef7 Aspm Aunip Aurka Bbln Bccip Bex4 Birc6 Bnip2 Bod1 Bora Brcc3 Brcc3dc Camk2b Camsap1 Capg Ccdc57 Ccnb1 Cdc14a Cdc16
Cdc20 Cdc25b Cdc7 Cdk5rap2 Cenpe Cep104 Cep128 Cep19 Cep250 Cep44 Cep57 Cep57l1 Cep63 Cep85 Cep89 Cep95 Cetn1 Cfap100 Cfap53 Chmp1a Chmp1b Chmp2a Chmp2b Chmp3 Chmp4b
Chmp4c Chmp5 Chmp6 Chmp7 Ciao1 Ckap2 Ckap2l Ckap5 Cntrl Cpeb1 Ctnnb1 Cttn Dcdc2a Dctn4 Ddx11 Diaph3 Dlgap5 Dnm2 Dpysl2 Dync1i1 Dync1li1 Dync2i1 Dynll1 Dynlt2b Dynlt3
Efhc1 Eml1 Epb41 Fam110a Fam110c Fam161a Fbf1 Gem Git1 Gnai1 Golga2 Gpsm2 Gsk3b Haus2 Haus4 Haus5 Haus6 Haus7 Hdac3 Hecw2 Hsf1 Ik Ikbkg Inppl1 Kansl1
Kansl3 Kash5 Kat2a Kat5 Katnbl1 Kif3a Kifap3 Klhl4 Knstrn Kntc1 Lsm14a Lzts2 Mad2l1 Map10 Map4 Map9 Mapk14 Mapkbp1 Mapre2 Mapre3 Mastl Mcrs1 Misp Mtcl1 Ncor1
Nedd1 Neil2 Nek2 Nek6 Nek7 Nin Npm1 Nsfl1c Nsmce1 Nubp2 Nudcd2 Numa1 Nup62 Odf2 Pkp4 Plk2 Plk3 Pnma5 Poc1a Poc1b Polb Poldip2 Ppp2ca Ppp2cal1 Ppp2cb
Rab11a Rae1 Ralbp1 Ralbp1l1 Ralbp1l3 Rangap1 Rassf1 Rhoa Rock2 Rsph1 Rtraf Septin1 Sgo1 Slc25a5 Smc1a Smc3 Smc6 Spag5 Spdl1 Spout1 Stag1 Stag2 Tacc3 Tada2a Tada3
Tbccd1 Tbl1x Tbl1xr1 Tmem201 Tnks Topbp1 Topors Tpt1 Tpt1l2 Tpt1l3 Trappc14 Ttc28 Ttl Ttll13 Tubb1 Tubb2a Tubb2b Tubb3 Tubb4a Tubb4b Tubb5 Tubb6 Tubgcp2 Tubgcp3 Tubgcp4
Tubgcp5 Tubgcp6 Ube2m Ubxn2b Umod Uxt Vps4b Wdr62 Wdr73 Yeats2

GO term: spindle
The array of microtubules and associated molecules that forms between opposite poles of a eukaryotic cell during mitosis or meiosis and serves to move the duplicated chromosomes apart.
Identifier: GO:0005819
Parent terms: is a intracellular membraneless organelle; part of microtubule cytoskeleton
Child terms with annotated genes: spindle pole (177); aster (11); spindle microtubule (84); spindle midzone (39); MMXD complex (5); mitotic spindle (154); meiotic spindle (24)
